FRAT1
Homo sapiens, miEAA, NPInter mature

microRNAs (2):
- hsa-miR-877-3p
- hsa-miR-744-3p
